Organism: Rattus norvegicus
Source: miEAA, miRBase Seed family mature

microRNAs (1):
rno-miR-154-3p

microRNA set: AUCAUAC
